# BCL6 REPRESSED

Organism: Homo sapiens
Source: SignatureDB (Staudt laboratory)

Genes (19):
- ATR
- CCL3
- CCND2
- CD44
- CD69
- CD80
- CDKN1A
- CDKN1B
- CXCL10
- CXCR4
- GPR183
- ID2
- IFITM1
- IFITM3
- IRF9
- NFKB1
- PRDM1
- STAT1
- TP53
